# STRN

Organism: Homo sapiens
Source: miEAA, NPInter mature

microRNAs (48):
hsa-miR-573 hsa-miR-138-1-3p hsa-miR-586 hsa-miR-146b-3p hsa-miR-7153-5p hsa-miR-371a-3p hsa-miR-3201 hsa-miR-606 hsa-miR-143-3p hsa-miR-146a-3p hsa-miR-583 hsa-miR-936 hsa-miR-340-3p hsa-miR-2052 hsa-miR-33a-3p hsa-miR-33b-3p hsa-miR-620 hsa-miR-186-3p hsa-miR-3152-3p hsa-miR-26a-2-3p hsa-miR-10b-3p hsa-miR-10a-3p hsa-miR-548c-3p hsa-miR-142-3p hsa-miR-429
hsa-miR-1910-5p hsa-miR-1270 hsa-miR-342-3p hsa-miR-3175 hsa-miR-607 hsa-miR-18a-3p hsa-miR-1322 hsa-miR-26a-1-3p hsa-miR-1266-5p hsa-miR-138-2-3p hsa-miR-18b-3p hsa-miR-183-3p hsa-miR-20b-3p hsa-miR-4311 hsa-miR-1276 hsa-miR-200b-3p hsa-miR-339-3p hsa-miR-874-3p hsa-miR-514a-3p hsa-miR-200c-3p hsa-miR-338-3p hsa-miR-455-3p hsa-miR-4307
